# Tolchin-Le Caignec Syndrome

Organism: Rattus norvegicus
Source: Rat Genome Database disease ontology annotations
Evidence codes: ISO sequence orthology

A developmental disorder characterized by mildly to moderately impaired intellectual development and behavioral problems, such as autism, ADHD, labile mood, and aggressive episodes. Many patients have bony abnormalities. (OMIM)

Genes annotated directly (1):
- Sox6 (SRY-box transcription factor 6): ISO from OMIM; ISO from ClinVar PMID:25741868

Identifier: DOID:9005634
Synonyms: intellectual developmental disorder with behavioral abnormalities and variable bone defects; SOX6-RELATED CONDITION; TOLCAS
Parent terms: is a intellectual disability; is a syndrome
